NERVE GROWTH FACTOR
Homo sapiens, DGIdb

Targets (12):
- CD82 (CD82 molecule): NCI
- E2F1 (E2F transcription factor 1): NCI
- ENO2 (enolase 2): NCI
- FST (follistatin): NCI
- NRG1 (neuregulin 1): NCI
- NTF3 (neurotrophin 3): NCI
- NTRK1 (neurotrophic receptor tyrosine kinase 1): NCI
- NTRK3 (neurotrophic receptor tyrosine kinase 3): NCI
- PNMT (phenylethanolamine N-methyltransferase): NCI
- RET (ret proto-oncogene): NCI
- TGM2 (transglutaminase 2): NCI
- TP73 (tumor protein p73): NCI
